hsa-miR-26b
Homo sapiens, miRecords validated targets

Validated targets (4):
- CHFR (checkpoint with forkhead and ring finger domains): PMID 20831567
- PTP4A1 (protein tyrosine phosphatase 4A1): PMID 20831567
- STRADB (STE20 related adaptor beta): PMID 20831567
- TAF12 (TATA-box binding protein associated factor 12): PMID 20831567
